NONHSAG055317
Homo sapiens, miEAA, NPInter mature

microRNAs (2):
hsa-miR-138-2-3p, hsa-miR-485-3p
